# positive regulation of vascular endothelial growth factor production

Organism: Gallus gallus
Source: Gene Ontology annotations
Aspect: biological process
Evidence codes: IBA biological aspect of ancestor; IEA electronic annotation; ISS sequence or structural similarity

Any process that increases or activates the frequency, rate, or extent of production of vascular endothelial growth factor.

Genes annotated directly (3):
- BSG (basigin): involved in, ISS
- SULF1 (sulfatase 1): involved in, IBA; IEA
- SULF2 (sulfatase 2): involved in, IBA; IEA

Genes annotated directly: involved in, IEA (14):
A0A8V0X8L8, ARNT, ATF4, BRCA1, C5, CCBE1, CYP1B1, EIF2AK3, FLT4, GATA4, HIF1A, HPSE, ISL1, NOX1

Identifier: GO:0010575
Parent terms: is a positive regulation of cytokine production; is a regulation of vascular endothelial growth factor production
Regulates: positively regulates vascular endothelial growth factor production
